Gene list: TG(20:3n6/22:2(13Z,16Z)/o-18:0)
Species: Homo sapiens
Database: Harmonizome dataset HMDB Metabolites of Enzymes
Link: http://www.hmdb.ca/metabolites/HMDB53904
Set type: metabolite
Association: protein-metabolite associations by manual literature curation
Measurement: association by literature curation

Genes (34):
- PLB1 (phospholipase B1)
- CPT2 (carnitine palmitoyltransferase 2)
- DGAT2 (diacylglycerol O-acyltransferase 2)
- APOA1 (apolipoprotein A1)
- APOA5 (apolipoprotein A5)
- CPT1B (carnitine palmitoyltransferase 1B)
- CD36 (CD36 molecule (CD36 blood group))
- CES1 (carboxylesterase 1)
- P4HB (prolyl 4-hydroxylase subunit beta)
- MTTP (microsomal triglyceride transfer protein)
- CETP (cholesteryl ester transfer protein)
- LIPG (lipase G, endothelial type)
- APOC3 (apolipoprotein C3)
- DGAT1 (diacylglycerol O-acyltransferase 1)
- PNLIP (pancreatic lipase)
- PNLIPRP1 (pancreatic lipase related protein 1)
- PNPLA3 (patatin like domain 3, 1-acylglycerol-3-phosphate O-acyltransferase)
- APOB (apolipoprotein B)
- MOGAT3 (monoacylglycerol O-acyltransferase 3)
- APOA4 (apolipoprotein A4)
- MOGAT2 (monoacylglycerol O-acyltransferase 2)
- CEL (carboxyl ester lipase)
- LIPE (lipase E, hormone sensitive type)
- PNPLA4 (patatin like domain 4, phospholipase and triacylglycerol lipase)
- LIPA (lipase A, lysosomal acid type)
- MOGAT1 (monoacylglycerol O-acyltransferase 1)
- CPT1A (carnitine palmitoyltransferase 1A)
- MGLL (monoglyceride lipase)
- LIPC (lipase C, hepatic type)
- APOE (apolipoprotein E)
- SLC27A1 (solute carrier family 27 member 1)
- PNLIPRP2 (pancreatic lipase related protein 2 (gene/pseudogene))
- LPL (lipoprotein lipase)
- LIPF (lipase F, gastric type)
